Organism: Homo sapiens
Source: ChEA3 tissue library, fibroblast
Content: genes co-expressed with the factor in samples of this tissue

Co-expressed genes (300):
KCNG4, KLHL35, ACACB, HCAR1, KLHL6, ACBD7, SCIMP, ZNF554, RPL21P126, NCKAP5, AIPL1, KCNE3, RP11-77H9.1, ZNF8, AP000347.2, KRTAP9-6, USP9YP3, PLEKHM1P1, EGFL8, PRSS27, RP11-461G12.2, RP11-483G21.3, STX7, RP11-390M11.1, HVCN1,
OLAH, ZNF431, LRRC57, ZNF490, NMUR1, AC073065.3, ZNF843, RPL32P3, SPACA9, ZC3H12D, AC110926.4, SCAI, RPL21P131, POLN, CIITA, RP11-23E10.4, MYO18A, INPP5B, ATM, PDE7B, RBM20, PPP5D1P, CREBRF, C5AR2, LRRD1,
CTC-539A10.7, CCDC198, SHE, CEP126, MPV17L, ABHD1, SLC35G5, ZNF264, ZBTB8A, WSB1, NPY6RP, ARHGAP28, CBFA2T2, PBX1, LAT2, ART3, AACS, LRRC25, SLAMF6, SLC35A3, ZNF37A, HAP1, NIBAN3, FTLP10, ACP7,
IZUMO2, USF3, FAM227A, C12orf43, ZEB1, ZNF347, GRAMD4P3, SLC60A1, HAVCR2, ZNF585B, FAM153CP, ZNF148, SPN, NPAT, DSTYK, ARHGEF12, RHOBTB3, YPEL1, MBD5, PTGR2, RP11-492M23.2, ZNF844, RPAIN, FHIT, LY6G5B,
RP11-648O15.1, PTK2, UNGP1, FBXL20, C2orf81, FAXDC2, P2RX6, CTXND1, KLHL36, DDX51, ZNF445, ARID1B, PLEKHD1, ZNF587, ASB18, AC005281.1, CCDC62, KIAA0513, NACC2, KCNJ11, KLHL24, IZUMO1, NCOR1, ZNF611, TASOR,
STAP2, GRIK4, LMBR1L, SUN3, CDK19, PABIR3, MS4A7, HACE1, KCTD18, INKA2, INSYN1, MCF2L2, LIX1, RP11-6J24.3, CMB9-22P13.1, LCTL, RP11-566K19.12, GCNA, FTLP3, RP11-162A23.5, CH507-9B2.9, C2orf15, MSL1, NPHP3, ZNF660,
SLC25A30, AC016712.1, MAPT, RABL2B, SVOP, PHF21A, RDH13, RP11-548H18.2, CXCR2, CHD2, CATSPERG, UEVLD, RGS22, RPL21P66, ZYG11B, TCF4, CELP, AC005154.7, DNAJC5G, OR13I1P, ACAP1, AL354828.1, SPATS2, SLC4A5, AGBL4,
NWD1, HOGA1, TTLL3, CBX4, GOLGB1, ZNF674, ARHGEF15, AKAP9, CCDC158, ZNF785, MRPL49P1, PDILT, FOXO3, USHBP1, AGBL1, EXPH5, PTPN14, IRGQ, H2AZP3, AP000769.1, RPL21P67, CCDC122, TMPRSS3, LRCH3, SPATA31A7,
GAL3ST1, ZFP14, CLCN2, RP11-124D2.7, PTCHD1, LPP, HERC2P9, BTNL9, GK5, ZNF793, TANC1, BCL2L14, CMBL, SBF2, DAND5, RP11-488C13.1, TMEM44, HTR7P1, PLA2G2D, TTC3, AC009967.3, ZNF763, RP11-203F10.6, PPEF1, ELOCP33,
AC016582.2, IRAK1BP1, CCDC27, MPIG6B, PDE4C, DYNLL1P7, RPL21P119, LRRC37A9P, CASP10, DCDC1, CARF, F2RL3, SYNE1, SLFN5, CEACAM19, ORAI2, RP11-367G18.2, TCEAL3, FRRS1L, MRPS31P5, HDAC6, PKD1L2, IAPP, SEC31A, ZNF562,
SELENBP1, KARS1P3, FCAR, FAT4, CEP19, AKNA, GOLGA8N, GATAD1, ZNF764, CYP2B6, REV3L, MACROD2, DUSP19, STAG3L3, PLA2R1, TMEM213, RP11-307A17.2, RP13-130D24.1, SLC16A7, P2RX7, SMIM14, LRRC74B, RAPGEF2, GATD1, JMJD7-PLA2G4B,
SFXN2, EPC1, BAZ2B, DIP2A, PLA2G4C, TRMT10B, DENND5B, CCDC38, MSH5, TBC1D30, CHST9, SH3BP2, RP11-339B9.1, DSEL, CLNK, HOOK3, GIGYF2, MPDZ, PLA2G2C, RILPL2, FADS6, FRMPD1, GALR1, NOTO, GSDMA

Transcription factor: ZKSCAN1 (zinc finger with KRAB and SCAN domains 1)
